Organism: Homo sapiens
Source: ChEA3 tissue library, lung
Content: genes co-expressed with the factor in samples of this tissue

Co-expressed genes (299):
RPS3AP2 RP1-128O3.6 OR55B1P OR7E100P AC083855.5 GS1-165B14.2 RPL34P29 PEBP1P1 LAPTM4BP2 MTCO3P27 RP11-113D6.3 AC012671.2 CYP4F9P ATP5MGP7 CTB-70D19.1 TOMM22P1 RP11-669B18.1 RP11-430H12.2 ATP1B3P1 RP11-319C21.1 RP11-366L18.1 AC007389.2 RPS20P1 RP11-1O7.1 RP1-276J11.2
SNX18P2 OR5M2P RP3-399J4.2 ZNF840P EIF4A1P3 GRAMD4P4 RP11-927P21.7 OR51K1P RPL5P26 MTND2P18 RPS12P5 AC007279.2 RPSAP43 RPL12P37 SRRM1P3 CTA-326K9.1 RPL12P13 RPL12P19 OR7E10P RP11-440E5.1 RP11-463H24.1 OR51F2 RP11-377K22.2 RPL31P7 MADCAM1
RPL14P3 RPL31P1 C16orf82 RP11-439A17.5 C2orf78 OR7E117P RP11-104C4.6 TRAJ35 EPGN RP11-19G24.1 AC013404.1 RP11-220I1.4 RP11-452J6.2 RPL7AP73 CDY22P RPL31P35 CTD-2301A4.1 SNRPCP14 EXOC5P1 RP11-254A17.1 AC007016.3 OR4C2P RPS27P14 HNRNPCP10 PSMC1P5
AFM RP11-436J20.1 EEF1DP3 RP11-578F21.1 SAMD8 PLD6 RP11-963H1.1 RP11-810D13.1 RP1-102E24.1 TOMM20P4 RPL32P26 SDR42E2 RP11-131O15.2 FGD5P1 RPL9P2 RPS3AP43 HNRNPA1P30 AC105399.2 BLMH RPL21P12 HMGB1P13 CCT4P1 RP11-14I17.1 RPS26P2 RPSAP16
TCAF2P1 EIF3FP1 CASTOR3P ASIC4 CIDEA EHBP1 RPL23AP11 ZNF454 AKT3 EEF1A1P42 RPL7AP4 RP11-522B15.1 AC009414.1 NKPD1 ANKRD18A ANKRD18B CNTNAP3P2 RPS4XP2 EEF1A1P26 CTD-2194F4.2 PEBP1P2 ZSCAN10 VAMP1 BP-21264C1.1 RPL27AP5
KANSL2 ARHGEF28 ICE2 BMS1P22 TRPV1 THEM4 DUXAP9 TIMM17BP1 CH17-270A2.2 TTLL6 PDK3 SNX18P3 ZNF658B CNTNAP3 AC006335.11 APOC4 MYO1E ABCC2 EBI3 ZNF507 MID1 CHRM5 AC073109.2 ROCK2 R3HDML
RP11-195C7.2 TBX18 RAD50 FRG1EP AKR1C2 DYRK1B SSPOP RPL17P50 HDAC1P2 SMC6 CNTNAP3B ALOX12P2 RP11-420H19.3 GEN1 LRRC38 URI1 TRPM7 LHX4 BIRC6 RP11-64C12.3 RP11-435F13.2 ACACA TAS2R3 RP11-357E16.1 RP11-556O9.4
TBC1D31 AC007347.1 RPL3P5 PHLPP2 GPR135 TRIP11 TMEM65 LDHAL6B RPL21P2 CRHR2 INTS2 NBEA NCOA3 NAT16 AC073325.2 RPL7P12 ANKRD20A5P CTD-2146O16.1 KYNU BX004987.1 RP11-114H24.4 AC012065.5 PARD3 NF1 SBF2
MTUS1 VASH2 RP11-385D13.1 SNAP47 FAN1 TAS2R50 HAGHL RP11-606M12.1 MTCL1 SNX18P12 ASIC3 EYA4 RBM17P2 RP11-367O10.1 COX11 TRBJ2-6 FANCC TBC1D8 DNM1 AOPEP AL589743.1 PDE8A AGGF1P2 AC004022.8 IGSF1
ST6GAL2 VPS13A AL138479.3 ZNF780B KNTC1 RP11-241F15.10 WDR72 SLCO1B3 C10orf71 RPS27AP2 RP11-274J7.3 RP11-219A15.1 AKR1C1 NDUFB4P2 AC107081.1 ZNF518A HEATR5A TRPC1 RP11-420K14.2 RP11-262D11.2 DNAJC22 FANCD2OS IARS2P1 KRT42P RP11-241F15.1
CLPX JAKMIP3 RP5-1049G16.4 HERC2 PAPPA GLIS3 RBM17P3 SFXN5 CNTN1 CYB5B ENPP7P8 TAS2R19 AHNAK2 RP11-454F8.2 KIAA0319 ECPAS USP34 EIF4A1P2 RP11-481E4.1 TRIM33 TYRO3P EID3 OR13K1P SLC23A2 TMPRSS9
IDE SLCO1C1 NAA25 AL356585.1 AL356585.2 CTD-2124B8.2 CTB-75G16.1 TAS2R20 PSMD10P1 SPATA31G1 CEP97 RP11-401E9.3 SMAD2 RP11-336N8.3 OR11K1P FBXW10B RPL32P34 CLEC18A PSMD5 DCBLD2 LIG3 NBPF22P OR13H1 PDE4D

Transcription factor: ZNF658 (zinc finger protein 658)
